Organism: Bos taurus
Source: Gene Ontology annotations
Aspect: biological process
Evidence codes: IEA electronic annotation; ISS sequence or structural similarity

Genes annotated directly (2):
- EFNA1 (ephrin A1): involved in, ISS; IEA
- NGEF (neuronal guanine nucleotide exchange factor): involved in, IEA

GO term: negative regulation of dendritic spine morphogenesis
Any process that decreases the rate, frequency, or extent of dendritic spine morphogenesis, the process in which the anatomical structures of a dendritic spine are generated and organized. A dendritic spine is a protrusion from a dendrite and a specialized subcellular compartment involved in synaptic transmission.
Identifier: GO:0061002
Parent terms: is a negative regulation of neuron projection development; is a negative regulation of dendritic spine development; is a regulation of dendritic spine morphogenesis
Regulates: negatively regulates dendritic spine morphogenesis
